Term: rheumatoid arthritis disease specific synovial tissue
Species: Homo sapiens
Database: TISSUES (Jensen lab), knowledge channel; confidence from 1 to 5
Description: Chronic inflammatory disease in which there is destruction of joints. Considered by some to be an autoimmune disorder in which immune complexes are formed in joints and excite an inflammatory response (complex mediated hypersensitivity). Cell-mediated (type IV) hypersensitivity also occurs and macrophages accumulate. This in turn leads to the destruction of the synovial lining.
Identifier: BTO:0003702
Child terms with annotated genes: rheumatoid arthritis disease specific synovial fluid (3)
Aspect: BrendaTissueOBO

Genes annotated directly: confidence 4, UniProtKB-RC (6):
CILP2, CTSC, GALNT15, MMP19, PCOLCE2, PLA2G2A
